14556665-Table2
Homo sapiens, Harmonizome dataset GeneSigDB Published Gene Signatures

Study: PMID:14556665
Link: http://genesigdb.org/genesigdb/signaturedetail.jsp?signatureId=14556665-Table2
Set type: PubMedID
Association: gene-PubMedID associations by PubMedID of publication reporting gene signature
Measurement: association by data aggregation

Genes (21):
BTN3A2 CD81 DGUOK EBF1 EMB FCRL2 GSAP HCAR2 IRF8 NCOA1 OSBPL3 PARP1 PPP1R1A PTPN2 PTPRN2 SENP3 SERPINA9 SMAD4 TNFSF10 TRMT13 TSPAN17
